Organism: Drosophila melanogaster
Source: Gene Ontology annotations
Aspect: cellular component
Evidence codes: IBA biological aspect of ancestor; IDA direct assay; IEA electronic annotation

Genes annotated directly (13):
- apolpp (apolipophorin): located in, IDA PMID:18198278
- arm (armadillo): located in, IDA PMID:19668359
- comm (commissureless): located in, IDA PMID:17074801
- Delta (delta): located in, IDA PMID:17028337
- hh (hedgehog): located in, IDA PMID:18198278
- jar (jaguar): is active in, IBA | located in, IDA PMID:9472041
- N (Notch): located in, IDA PMID:19668359
- ptc (patched): located in, IDA PMID:18198278
- Rab19 (Rab19): located in, IEA
- Rabex-5 (Rabaptin-5-associated exchange factor for Rab5): is active in, IBA | located in, IDA PMID:23418349
- spri (sprint): is active in, IBA | located in, IDA PMID:16054027
- stnA (stoned A): located in, IDA PMID:11160392
- stnB (stoned B): located in, IDA PMID:11160392

Genes annotated directly: is active in, IBA (7):
Amnionless CG2747 CG42674 Gapvd1 nuf Past1 Rab5

Further genes annotated to more specific terms (21):
AP-1-2beta AP-2alpha AP-2mu AP-2sigma BicD CG6707 CG8046 Chc ClC-b drpr dsb Ocrl Rab14 Rab23 Rab7 Rab9 Rubicon sp3 VAChT Vamp7 yin

GO term: endocytic vesicle
A membrane-bounded intracellular vesicle formed by invagination of the plasma membrane around an extracellular substance. Endocytic vesicles fuse with early endosomes to deliver the cargo for further sorting.
Identifier: GO:0030139
Synonyms: endocytotic transport vesicle; endocytotic vesicle
Parent terms: is a cytoplasmic vesicle
Child terms with annotated genes: endocytic vesicle membrane (15); clathrin-coated endocytic vesicle (9); phagocytic vesicle (14)
